Transcription factor: GREB1 (growth regulating estrogen receptor binding 1)
Organism: Homo sapiens
Source: TFLink, small- and large-scale evidence

Targets (758):
SLC19A3, ISOC2, AFAP1, ARMH4, ZMYND8, NEMP1, VWA3B, PTPRH, G3BP1, S100A7, PKD2L2, SYTL5, CYP1B1, PRR11, GRAMD1A, RFX1, RNF5, GPR160, ZNF444, IFT27, AKT1, PRSS23, CARMIL3, AGAP2, COQ8B,
S100A2, MTUS1, TBC1D16, RC3H1, RGS3, RHOBTB3, STX16, OSBPL2, AFF1, SLC16A3, ERCC1, BRME1, TMEM45A, HNRNPA1, TCIRG1, FRMD4B, PAM, FAM117A, KMT5C, LENG1, KLHL25, TUBA1A, SRGAP2, GALNT10, IKZF2,
ERVW-1, BICDL1, LRIG3, NT5DC3, SLC38A2, PIWIL4, TRAPPC2B, HRCT1, CANT1, LRCH4, HDGFL2, EPG5, GRHL1, CDK2AP2, UNKL, PROSER3, ANKRD23, DNAJB5, DAZAP1, SPRYD3, XRCC3, CHD8, ANKRD39, ABCC11, ZNF709,
EPN2, ARRDC4, PLA2G4B, VAV3, HYCC1, FPR1, FAM171A1, EPB41L1, BDKRB1, ASCC2, ZNF564, HEBP2, USF3, TMEM160, SLC26A1, SLC35D4, BRWD1, CYTH2, ACTL6A, UTRN, TBCD, MPND, PHTF2, SLC20A2, BBOF1,
ADH7, CNGB1, LRRFIP1, IGSF9, ZMYM2, ABCA3, KLK6, SGMS2, SCAMP4, RBM20, ALDH3B1, C4orf36, ARRDC1, TMED3, NUDT16, AK2, IFITM10, TMEM120A, PXDN, LCOR, P2RY6, UBE2C, ENSA, IFT43, AP3M2,
IBA57, ECH1, HDAC7, PIK3C2G, AHCYL2, TPRG1, AKNAD1, WDR90, NRP1, SMAGP, ZBTB37, DOK7, KLF6, SKA1, ABHD17C, RTKN, MED24, RUMY1, SLC25A25, OSBPL8, MIDN, SLC35E1, LRG1, PGP, SRI,
TUBB4B, ANAPC2, NFYB, CHD6, LY6L, ERLN, HNRNPL, DNAJC5B, RPS6KL1, VPS26C, SLC2A8, ISG20, DOLPP1, DNAH3, LRRC58, SNX31, SLC44A2, CCT7, ANKFY1, FKBP4, SEC14L5, CRACR2A, SLC38A1, MCRIP2, IGSF3,
CYLD, DOCK4, SALL4, ADAP1, EIF2AK3, MTMR4, MIOS, CHST12, PRKACA, SPTBN4, TMEM210, NAALADL2, PNPLA7, ZNF669, KCNJ13, ZNF687, COMT, ZNF410, RAPGEFL1, NIPSNAP1, EPS8L2, ATP5F1B, PXMP4, RFWD3, S100A4,
KDM4B, EXOSC10, ABHD2, FAM178B, TPRN, AKR1E2, TBC1D10B, SLC1A5, CMTR2, KCNH2, NFKBIZ, NFATC2, GFAP, SMARCD2, GATAD2B, CNOT12, SCGB1D2, PLA2G6, DYNLT3, ZSWIM1, SLC25A42, ENC1, SVOPL, TFAP2C, HERC1,
MIX23, BCL3, PDK2, SAMD8, TCF25, ATF3, GCLM, ATP5MC1, RAD51B, DENND2D, DNAH17, DCAF7, CARINH, PWWP2A, CARD10, NMT1, ANXA9, DNAH11, IQSEC1, ASCL2, COQ8A, PPM1L, OSBPL10, SPECC1L, LAMB1,
PRR15L, STIP1, C7orf57, INPP4B, C9orf152, SPAG7, PDGFB, ATP6V0A4, EGFL8, LLGL2, SNX9, CCDC159, SACK1A, PRKCH, STOX2, CDKN2C, CLCN3, TRAPPC2, LPP, CA12, EVI5L, RHOC, CEP89, ZNF44, EVL,
CAB39L, CHPT1, TMPRSS6, RBL2, RPS6KA2, CTSB, CLVS1, EPN3, DCTN4, ALKBH6, PHF5A, GSTP1, AKAP8L, EPS8, NAGK, ZNF282, MICOS10, PHPT1, ZNF860, PREX1, CD276, DCUN1D4, GPNMB, NCOA1, PAIP2B,
CEP83, TRIB1, SSTR5, COMTD1, PUM2, TGM1, DDA1, STAT3, DUSP13B, IKBKG, CDC34, PKD1L2, SH3YL1, PMEL, BCAR1, FREM2, SIN3A, DNAAF1, RFFL, DCAF15, SPRED2, CCNP, ADARB1, SPPL2B, BLTP2,
ERBB2, PIP5KL1, URB1, FBXO38, YIF1A, PPP1R16A, TACC2, KAT7, NDRG1, MCCC2, LMBR1, MCF2L, RANBP2, PARD3, MACC1, ZNF689, CIC, ZNRF1, SYT8, ZDHHC1, ZNF823, TMEM60, CAMTA1, HMCN1, VCP,
RHPN1, AP5B1, TSPAN9, STX16-NPEPL1, FAM111B, CFAP45, KYAT1, LFNG, RTN4, ATP8B1, CRPPA, SPNS2, FAAP24, CRKL, DLC1, TRIM29, MTMR12, SLC10A3, GOT1, ROBO3, BAIAP3, SERPINA1, PKP3, STX19, WSB2,
HSPB8, PAK4, HOMEZ, EHD1, CREBRF, FAM107B, SCNN1A, FRYL, GTPBP3, SIDT2, NIPSNAP2, DNPEP, HK1, LDLRAD4, KIF21A, RCOR3, MLLT3, ZSWIM4, GATAD2A, ITGB2, NLK, MCF2L2, IL17REL, CDH26, EML6,
VMP1, RAB5B, CASP7, CELSR1, ANKFN1, TRAF7, CCR3, TMEM184B, SREBF1, TBKBP1, NINL, PRRT1B, GIGYF2, SRPK1, PABPN1, TMPRSS13, FBXO24, MAPKAP1, BATF, LASP1, BCL9L, DMXL1, MSMO1, PDGFD, JUP,
CHI3L2, S100A11, CDH11, IGLJ4, RECQL5, AKAP9, POLR3K, HNRNPC, LIMA1, ENPP3, RNF19A, NAB2, CD22, CCDC88C, SYBU, CORO2A, GPRC5A, POU2F3, GREB1, PROM2, NUMA1, TIPARP, NNT, LOC645967, JUND,
SKA2, CLN8, VEPH1, PYROXD2, PPARD, CCDC40, ARID4A, KPNB1, RPL27A, CSNK1G2, PBX1, ZFYVE21, CYB561, ODAM, DGAT2, TRAF2, VIRMA, S100A10, RADIL, DAAM1, FNIP2, PLEKHF2, PCDH1, SLC27A2, ZNF574,
RBBP8, MAF1, HMGCS1, C1orf21, MICOS10-NBL1, CFAP276, PDZK1, PRUNE1, STARD10, GSN, H2AZ2, ZNF77, UFSP1, ERP27, DNMT1, SLC7A2, CITED2, SPTSSB, LTBP3, INHA, TEPSIN, SCIN, CLNK, HS2ST1, VPS72,
TMPRSS11F, NCOA4, SCRIB, MATCAP2, FHDC1, PLXNB2, IDE, SH2D3C, BCAS3, VBP1, PCTP, XXYLT1, DNM2, ACAP2, IQANK1, PPFIA3, OVOL2, TMBIM1, F7, TAX1BP3, C1QTNF6, ZNF750, EMC6, S100A16, NKAIN4,
PLAC1, CDS1, CD63, TJP2, VAMP5, PRSS22, ALKBH7, LAD1, RBBP8NL, TJP1, OXR1, PRPF40B, GSPT1, TMTC2, FOXN3, SNRNP25, TAL2, PLXNB1, SLC25A36, CNOT3, SLC9D1, RBM47, MACROD1, ZKSCAN1, CEP170B,
THADA, SPG7, PNKD, PTMA, STON1, RECQL4, HSH2D, MIDEAS, SUCLA2, SLC17A9, GLRX5, ZNF395, WIPI1, COL4A2, BMAL1, SLC39A1, KCTD11, SDK2, TTLL5, FAM234B, FAM174B, DOP1B, MAP3K3, TMEM94, HSPB6,
AP2A1, TPD52L1, WDR81, DNASE1, ETNK2, DMRT2, DNMBP, CAPN8, ADIPOQ, ANKRD22, LMCD1, UIMC1, ST6GAL1, KRT8, TMC1, PSCA, RARA, MYORG, NAIF1, MAB21L3, RGS10, P2RX7, STAP2, TSPAN1, ID1,
TMEM105, SLC11A2, C1orf162, SPAG17, FBRS, TMEM79, MGP, PKIB, UPF1, TRIM31, IFRD1, EPHB4, ZBTB3, BCAR3, RNF207, PIK3AP1, ADGRG1, ADAMTSL5, MGST1, KATNB1, ANP32E, MYZAP, EPHA1, COPZ1, KCNK1,
DLG5, KRT7, MYL11, CCN5, HPN, TMEM229B, ERGIC1, ARID1B, PSMG3, EEA1, ANKRD2, RNF224, TGFBI, TRAPPC9, DGKA, RGMB, ANKRD11, SMAD3, MPV17L2, AGPAT1, WWP1, SKIL, DNAI1, SLC45A4, BLVRB,
MAPK10, ST6GALNAC4, NADK, TMPRSS4, AMOTL2, PRADC1, PYM1, FAM47E, FMN1, B3GALNT1, WWC1, CHTF18, KHSRP, TLE1, LRIG2, ZNF552, SSNA1, AKAP1, ALDH1A2, KRTAP3-1, NCAM2, NFATC2IP, DRC3, SHARPIN, ALDH3B2,
TUBA1C, SLC6A6, NDUFAF8, RABL3, THSD4, CHD3, TFF1, ERG, PRKCD, ATP2A2, STC2, IGF2BP1, EHMT1, TMPRSS3, TPD52L2, MANEAL, TOM1L2, CD59, UNC13D, CCDC183, NR1D1, ATXN7L1, P4HB, VILL, SEPTIN9,
PDSS1, PROSER2, TNK2, ZMYM5, MPHOSPH10, UMODL1, MUC5B, C5AR2, DRC10, NFKBIA, KIAA1217, GRHL2, TBL1X, PPM1H, PROSER1, SLC9A8, MTA1, MESP1, SEC14L2, KDM5A, RASAL1, SPTLC2, KRT80, TDRKH, GOLPH3L,
SEMA3B, TAFAZZIN, MGRN1, ZFYVE28, SULT1A1, TEDC1, MEF2A, TBC1D8, IGF1R, TNS1, FRMD6, ARHGEF1, ESRP2, ADAT3, TOP2A, TBX2, SLC51B, CUL3, PRSS27, CNOT1, CCDC192, DDX47, EHF, TH, FAF1,
AMZ1, ADGRF4, ADIRF, ATG9B, PLEC, ELAPOR1, RAB26, SLC29A1
